Set: Romano-Ward syndrome ORPHA:101016
Species: Homo sapiens
Database: Enrichr library Orphanet Augmented 2021
Set type: genes associated with a disease
Resource: http://www.orphadata.org/

Genes (118):
- ABCC8 (ATP binding cassette subfamily C member 8)
- ACTN2 (actinin alpha 2)
- ADCY5 (adenylate cyclase 5)
- ADCYAP1R1 (ADCYAP receptor type I)
- ADGRA1 (adhesion G protein-coupled receptor A1)
- ADGRB3 (adhesion G protein-coupled receptor B3)
- ADGRL3 (adhesion G protein-coupled receptor L3)
- AKAP6 (A-kinase anchoring protein 6)
- AKAP9 (A-kinase anchoring protein 9)
- ANK2 (ankyrin 2)
- AQP4 (aquaporin 4)
- ASTN1 (astrotactin 1)
- ASXL3 (ASXL transcriptional regulator 3)
- ATP1A2 (ATPase Na+/K+ transporting subunit alpha 2)
- ATP1B2 (ATPase Na+/K+ transporting subunit beta 2)
- ATRNL1 (attractin like 1)
- CACNA1B (calcium voltage-gated channel subunit alpha1 B)
- CACNA1C (calcium voltage-gated channel subunit alpha1 C)
- CADM2 (cell adhesion molecule 2)
- CALM1 (calmodulin 1)
- CALM2 (calmodulin 2)
- CALM3 (calmodulin 3)
- CAMK2A (calcium/calmodulin dependent protein kinase II alpha)
- CAMK2B (calcium/calmodulin dependent protein kinase II beta)
- CAV3 (caveolin 3)
- CLSTN2 (calsyntenin 2)
- CLVS2 (clavesin 2)
- CNTFR (ciliary neurotrophic factor receptor)
- CPE (carboxypeptidase E)
- CSRNP3 (cysteine and serine rich nuclear protein 3)
- CTNNA3 (catenin alpha 3)
- DCLK1 (doublecortin like kinase 1)
- DLG2 (discs large MAGUK scaffold protein 2)
- DTNA (dystrobrevin alpha)
- DUSP26 (dual specificity phosphatase 26)
- DYNC1I1 (dynein cytoplasmic 1 intermediate chain 1)
- ERBB4 (erb-b2 receptor tyrosine kinase 4)
- ESRRG (estrogen related receptor gamma)
- FAIM2 (Fas apoptotic inhibitory molecule 2)
- FAM13C (family with sequence similarity 13 member C)
- FNDC5 (fibronectin type III domain containing 5)
- GALNT17 (polypeptide N-acetylgalactosaminyltransferase 17)
- GAP43 (growth associated protein 43)
- GPRC5B (G protein-coupled receptor class C group 5 member B)
- GRIA2 (glutamate ionotropic receptor AMPA type subunit 2)
- GUCY1A2 (guanylate cyclase 1 soluble subunit alpha 2)
- HHATL (hedgehog acyltransferase like)
- HMGCLL1 (3-hydroxy-3-methylglutaryl-CoA lyase like 1)
- IGSF21 (immunoglobin superfamily member 21)
- KALRN (kalirin RhoGEF kinase)
- KCNA4 (potassium voltage-gated channel subfamily A member 4)
- KCNE1 (potassium voltage-gated channel subfamily E regulatory subunit 1)
- KCNE2 (potassium voltage-gated channel subfamily E regulatory subunit 2)
- KCNH2 (potassium voltage-gated channel subfamily H member 2)
- KCNJ5 (potassium inwardly rectifying channel subfamily J member 5)
- KCNQ1 (potassium voltage-gated channel subfamily Q member 1)
- KIF1A (kinesin family member 1A)
- KIF1B (kinesin family member 1B)
- LDB3 (LIM domain binding 3)
- LONRF2 (LON peptidase N-terminal domain and ring finger 2)
- LRRC3B (leucine rich repeat containing 3B)
- LRRTM1 (leucine rich repeat transmembrane neuronal 1)
- LRRTM3 (leucine rich repeat transmembrane neuronal 3)
- MAP6 (microtubule associated protein 6)
- MAPK4 (mitogen-activated protein kinase 4)
- MEGF10 (multiple EGF like domains 10)
- MYH7 (myosin heavy chain 7)
- MYL3 (myosin light chain 3)
- NCAM1 (neural cell adhesion molecule 1)
- NDRG4 (NDRG family member 4)
- NFASC (neurofascin)
- NOS1AP (nitric oxide synthase 1 adaptor protein)
- NRXN1 (neurexin 1)
- NSG2 (neuronal vesicle trafficking associated 2)
- NTRK2 (neurotrophic receptor tyrosine kinase 2)
- OPCML (opioid binding protein/cell adhesion molecule like)
- PCDH19 (protocadherin 19)
- PLPPR4 (phospholipid phosphatase related 4)
- PPFIA2 (PPFI scaffold protein A2)
- PPP1R1A (protein phosphatase 1 regulatory inhibitor subunit 1A)
- PTPN5 (protein tyrosine phosphatase non-receptor type 5)
- PTPRD (protein tyrosine phosphatase receptor type D)
- PTPRT (protein tyrosine phosphatase receptor type T)
- RBFOX1 (RNA binding fox-1 homolog 1)
- RCAN2 (regulator of calcineurin 2)
- REEP1 (receptor accessory protein 1)
- RGS7BP (regulator of G protein signaling 7 binding protein)
- RUNX1T1 (RUNX1 partner transcriptional co-repressor 1)
- RXRG (retinoid X receptor gamma)
- RYR2 (ryanodine receptor 2)
- SCN10A (sodium voltage-gated channel alpha subunit 10)
- SCN2B (sodium voltage-gated channel beta subunit 2)
- SCN4B (sodium voltage-gated channel beta subunit 4)
- SCN5A (sodium voltage-gated channel alpha subunit 5)
- SEMA6D (semaphorin 6D)
- SHISA6 (shisa family member 6)
- SLC35F1 (solute carrier family 35 member F1)
- SLC6A1 (solute carrier family 6 member 1)
- SMIM10L2B (small integral membrane protein 10 like 2B)
- SNAP91 (synaptosome associated protein 91)
- SNTA1 (syntrophin alpha 1)
- SOBP (sine oculis binding protein homolog)
- SORBS1 (sorbin and SH3 domain containing 1)
- SPARCL1 (SPARC like 1)
- SPHKAP (SPHK1 interactor, AKAP domain containing)
- SPTBN4 (spectrin beta, non-erythrocytic 4)
- STOX2 (storkhead box 2)
- SYN2 (synapsin II)
- SYNDIG1 (synapse differentiation inducing 1)
- SYNPR (synaptoporin)
- TCEAL7 (transcription elongation factor A like 7)
- TMEM178A (transmembrane protein 178A)
- TMEM179 (transmembrane protein 179)
- TRDN (triadin)
- TRIL (TLR4 interactor with leucine rich repeats)
- UBE2QL1 (ubiquitin conjugating enzyme E2 QL1)
- ZNF423 (zinc finger protein 423)
- ZNF536 (zinc finger protein 536)
